Transcription factor: ZNF341 (zinc finger protein 341)
Species: Homo sapiens
Database: ChEA3, Enrichr query co-occurrence library
Content: the 300 genes that most often appear with the factor in gene lists submitted for enrichment analysis

Co-occurring genes (299):
HOOK2, NCOA3, PXDN, EGR1, BHLHE40, HHAT, PRKCSH, TRAF3, ZMYND8, AURKB, CHD6, PKN1, CELSR1, PIGU, LRIG1, RERE, HOOK1, DDR2, ID1, FANCA, MYC, SRCAP, TNS3, PTP4A3, ZFHX3,
SMIM29, PDE4DIP, CDKN1A, FOS, MELTF, GNPDA1, ZHX2, MRTFA, FKBP5, SERPINB8, BCL2L1, MLF2, FASN, CREB5, CSTB, GADD45B, CHEK2, PFKFB3, SLC45A4, AHNAK, HDAC9, ACTB, CCND1, PRNP, FGFR1,
PREX1, ZFP64, DUSP5, PLPPR3, JUN, NEDD9, MEF2D, SEMA4B, CAV1, DDIT4, MKNK2, ABCB1, ZNF608, ITM2C, GDF15, TRAPPC9, FNDC3B, TRIB1, SORL1, KLF6, NDRG1, EFNA2, MIDN, CPEB4, LCOR,
HIPK2, SGK1, E2F2, ID3, CDK6, IGF1R, DPYSL2, FOXO3, PLEC, SLC29A2, CTDSP2, HELZ2, STK39, NIBAN2, NAV2, TXNRD1, DUSP6, JAG1, SORBS2, ARID1A, LGALS12, CRIM1, SULF2, VSIG2, JUNB,
IRS1, DLGAP4, TLE1, POLR1G, NRP1, SMAD3, WWC1, ST3GAL1, DAGLA, TRIM8, THBS1, CEBPB, NFIA, KLF4, NAPSA, FEM1C, TRIB3, KHDRBS3, VPS37B, BAG3, PDE4D, DIAPH1, CBFA2T2, NAV1, NOTCH1,
TPM1, UTRN, ABCA7, NCOR2, EFNA1, AUTS2, PRDM1, EGFR, TRIO, HMGA1, NELL2, E2F1, TNRC18, IRS2, IRF2BP2, COLEC11, MAFB, KCTD11, PTPRF, ZNF692, PACS1, ELF3, KMT2B, ETV1, FBXO32,
CXXC5, PMEPA1, ATP2B4, STK40, TGFBR3, EPB41L1, PDPK1, ZBTB7B, LAMA5, PTPRJ, TACC2, DLEC1, FBRSL1, DNPEP, SOX13, TXNIP, CORO2A, FOSB, STC2, PGF, RXRA, SRC, LPAR1, AKAP13, BCL6,
SLC2A3, NR2F2, ADM, PKM, RAP1GAP2, TIAM1, RNF213, SLC22A5, CCDC57, STAT1, TOX2, HSPA8, ARID5B, EDN1, NFIL3, PDLIM7, MYLK, MTCL2, PTPRS, PHF19, ABHD2, RORA, PRDM10, PGAP3, FADS1,
PIK3R1, ENC1, TLE4, NHSL3, MYBL2, DHX35, NOL6, DHX8, PHLDA1, ZMIZ2, EPN2, SEC14L1, ASAP1, DUSP12, CMIP, ITPKB, MED15, NEDD4L, MAP2K3, RPS6KA1, BTG2, SGK3, ABL1, RALY, MAP3K6,
SLC1A5, SLC19A1, DOT1L, IGFBP3, OSER1, ZFP36L1, KAT6B, APP, NOL4L, EHD1, SLCO4A1, CADPS2, NR1D1, NFKBIA, NOTCH3, TP53, CD44, CDC25B, TIPARP, ZNF462, FOXP1, RHPN2, MRPS12, ZBTB16, GATD3,
TCF7L2, ZNF335, TP53INP1, CIRBP, CCND3, RIN2, SNX16, TBC1D2, BCL9L, KCNH4, SRGAP1, ITGB4, UPP1, PRKCH, ZMIZ1, RUNX1, ITPR3, RGS3, TBL1XR1, IQGAP2, CFLAR, FZD9, HSPB1, ADGRG1, RFX1,
PITRM1, MICAL1, POLR2A, WDR74, IRF2BPL, TRAF4, CREBBP, SBNO2, PLXNA2, ERRFI1, WNK1, MAP3K14, DENND3, SYNJ2, PPARGC1B, CEMIP2, IL6R, WDR81, FCHSD2, STAT3, LRP8, PPARG, MET, DUSP4
